positive regulation of keratinocyte migration
Sus scrofa, Gene Ontology annotations

Any process that activates or increases the frequency, rate or extent of keratinocyte migration.

Identifier: GO:0051549
Synonyms: up regulation of keratinocyte migration; up-regulation of keratinocyte migration; upregulation of keratinocyte migration
Parent terms: is a positive regulation of epithelial cell migration; is a regulation of keratinocyte migration
Regulates: positively regulates keratinocyte migration
Aspect: biological process
Evidence codes: IEA electronic annotation

Genes annotated directly: involved in, IEA (9):
- ADAM9 (ADAM metallopeptidase domain 9)
- ARF6 (ADP ribosylation factor 6)
- EPB41L4B (erythrocyte membrane protein band 4.1 like 4B)
- FGF10 (fibroblast growth factor 10)
- FGF7 (fibroblast growth factor 7)
- HBEGF (heparin binding EGF like growth factor)
- MAPRE2 (microtubule associated protein RP/EB family member 2)
- MMP9 (matrix metallopeptidase 9)
- MTOR (mechanistic target of rapamycin kinase)
